Organism: Gallus gallus
Source: Gene Ontology annotations
Aspect: biological process
Evidence codes: IBA biological aspect of ancestor

Genes annotated directly (2):
- NUDT5 (nudix hydrolase 5): involved in, IBA
- NUDT14 (nudix hydrolase 14): involved in, IBA

Further genes annotated to more specific terms (160):
A0A8V0XQY2, A0A8V0Z941, A0A8V1ACL2, ABCC6, ADA, ADCY1, ADCY2, ADCY3, ADCY5, ADCY6, ADCY7, ADCY8, ADCY9, ADK, ADPGK, ADSL, ADSS1, ADSS2, AK1, AK2, AK3, AK4, AK9, ALDOA, ALDOB,
ALDOC, AMPD1, AMPD2, AMPD3, APRT, APRTL, ATIC, ATP1B1, ATP5B, ATP5C1, ATP5D, ATP5E, ATP5F1AW, ATP5F1AZ, ATP5G1, ATP5G2, ATP5G3, ATP5H, ATP5I, ATP5J, ATP5J2, ATP5L, ATP5O, ATP5PB, ATP6V1A,
ATP6V1B2, BPGM, CAD, CDA, CKB, CLPX, CMPK1, COX11, CTNS, CTPS1, CTPS2, DHODH, DPYD, EFL1, ENO1, ENO2, ENO3, ENO4, ENPP1, ENPP3, ENTPD4, ENTPD5, ENTPD6, ENTPD7, EPHA2,
FAM210B, GAPDH, GART, GARTL, GCK, GMPS, GNAI3, GPI, GUCY1A2, GUCY1A3, GUCY1B3, GUCY1B4, GUCY2C, GUCY2D, HINT1, HINTLA10, HK1, HK2, HK3, HKDC1, HPRT1, HSPA8, IMPDH2, LOC107055115, LOC431640,
LOC769866, LOC776719, LOC776992, LRRK2, MFN1, MT-ATP6, MT-ATP8, MTNAP1, MYH7, NME1, NME2, NME3, NME5, NME6, NME7, NME8, NPPA, NPPC, NPR2, NT5C1A, NT5C1B, NT5C2, NT5C3A, NT5DC4, NT5E,
NT5M, NUDT2, OPA1, PAICS, PAPSS1, PAPSS2, PARG, PARP1, PDE9A, PFKFB2, PFKL, PFKM, PFKP, PGAM1, PGK2, PKLR, PPAT, PRPS2, PRPSAP1, PRPSAP2, RAB23, RAN, RFK, RFKL, RHOQ,
STOML2, TPI1, UCK1, UCK2, UCKL1, UMPS, UPB1, UPP1, UPP2, XDH

GO term: ribose phosphate metabolic process
The chemical reactions and pathways involving ribose phosphate, any phosphorylated ribose sugar.
Identifier: GO:0019693
Synonyms: ribose phosphate metabolism
Parent terms: is a organophosphate metabolic process; is a carbohydrate derivative metabolic process
Child terms with annotated genes: ribonucleotide metabolic process (158); ribose phosphate biosynthetic process (95); 5-phosphoribose 1-diphosphate metabolic process (3)
